GO term: retrograde axonal transport
Species: Xenopus tropicalis
Database: Gene Ontology annotations
Description: The directed movement of organelles or molecules along microtubules from the cell periphery toward the cell body in nerve cell axons.
Identifier: GO:0008090
Synonyms: retrograde axon cargo transport
Parent terms: is a axonal transport
Child terms with annotated genes: retrograde axonal transport of mitochondrion (1)
Aspect: biological process
Evidence codes: IBA biological aspect of ancestor

Genes annotated directly (1):
- tmem108 (transmembrane protein 108): involved in, IBA

Further genes annotated to more specific terms (1):
- actr10 (actin-related protein 10 homolog)
